# L-alanine biosynthetic process

Organism: Gallus gallus
Source: Gene Ontology annotations
Aspect: biological process
Evidence codes: IEA electronic annotation

The chemical reactions and pathways resulting in the formation of L-alanine, the L-enantiomer of 2-aminopropanoic acid, i.e. (2S)-2-aminopropanoic acid.

Genes annotated directly (1):
- GPT2 (glutamic--pyruvic transaminase 2): involved in, IEA

Identifier: GO:0042852
Synonyms: L-alanine anabolism; L-alanine biosynthesis; L-alanine formation; L-alanine synthesis
Parent terms: is a alanine biosynthetic process; is a pyruvate family amino acid biosynthetic process
